Organism: Canis lupus familiaris
Source: Gene Ontology annotations
Aspect: biological process
Evidence codes: IEA electronic annotation

Genes annotated directly (1):
- OXTR (oxytocin receptor): involved in, IEA

GO term: milk ejection reflex
A reflex that occurs in response to suckling, beginning with a nerve impulse from a receptor in the mammary gland and ending with the ejection of milk from the gland. Signaling never reaches a level of consciousness.
Identifier: GO:0060156
Synonyms: milk ejection
Parent terms: is a body fluid secretion; is a secretion by tissue; is a reflex; part of lactation
